atransferrinemia
Xenopus laevis, Alliance of Genome Resources disease annotations

A metal metabolism disorder that is characterized by transferrin deficiency, microcytic anemia, and iron loading, and has material basis in autosomal recessive inheritance of homozygous or compound heterozygous mutation in the structural gene for transferrin (TF) on chromosome 3q22.

Identifier: DOID:0050649
Synonyms: Congenital Atransferrinemia; Familial hypotransferrinemia; TF-RELATED CONDITION
Parent terms: is a autosomal recessive disease; is a metal metabolism disorder
Evidence codes: IEA electronic annotation

Associated genes (2):
- tf.L (transferrin L homeolog): implicated via orthology, IEA based on TF (Hsa)
- tf.S (transferrin S homeolog): implicated via orthology, IEA based on TF (Hsa)
